Gene set: TG(14:0/18:3(9Z,12Z,15Z)/18:2(9Z,12Z))
Species: Homo sapiens
Database: Harmonizome dataset HMDB Metabolites of Enzymes
Link: http://www.hmdb.ca/metabolites/HMDB42766
Set type: metabolite
Association: protein-metabolite associations by manual literature curation
Measurement: association by literature curation

Genes (34):
- APOA1 (apolipoprotein A1)
- APOA4 (apolipoprotein A4)
- APOA5 (apolipoprotein A5)
- APOB (apolipoprotein B)
- APOC3 (apolipoprotein C3)
- APOE (apolipoprotein E)
- CD36 (CD36 molecule (CD36 blood group))
- CEL (carboxyl ester lipase)
- CES1 (carboxylesterase 1)
- CETP (cholesteryl ester transfer protein)
- CPT1A (carnitine palmitoyltransferase 1A)
- CPT1B (carnitine palmitoyltransferase 1B)
- CPT2 (carnitine palmitoyltransferase 2)
- DGAT1 (diacylglycerol O-acyltransferase 1)
- DGAT2 (diacylglycerol O-acyltransferase 2)
- LIPA (lipase A, lysosomal acid type)
- LIPC (lipase C, hepatic type)
- LIPE (lipase E, hormone sensitive type)
- LIPF (lipase F, gastric type)
- LIPG (lipase G, endothelial type)
- LPL (lipoprotein lipase)
- MGLL (monoglyceride lipase)
- MOGAT1 (monoacylglycerol O-acyltransferase 1)
- MOGAT2 (monoacylglycerol O-acyltransferase 2)
- MOGAT3 (monoacylglycerol O-acyltransferase 3)
- MTTP (microsomal triglyceride transfer protein)
- P4HB (prolyl 4-hydroxylase subunit beta)
- PLB1 (phospholipase B1)
- PNLIP (pancreatic lipase)
- PNLIPRP1 (pancreatic lipase related protein 1)
- PNLIPRP2 (pancreatic lipase related protein 2 (gene/pseudogene))
- PNPLA3 (patatin like domain 3, 1-acylglycerol-3-phosphate O-acyltransferase)
- PNPLA4 (patatin like domain 4, phospholipase and triacylglycerol lipase)
- SLC27A1 (solute carrier family 27 member 1)
